Relations of Saccharomyces cerevisiae VPS51 in curated interaction databases, through Pathway Commons

VPS51 interacts with NAB2 (BioGRID) [PMID 19840948]; SLF1 (BioGRID) [PMID 22271760]; VPS52 (IntAct/BioGRID) [PMID 11805826, 12446664, 12686613, 16429126, 27428774]; VPS53 (IntAct/BioGRID) [PMID 12377769, 12446664, 12686613, 27428774]; VPS54 (IntAct/BioGRID) [PMID 12377769, 12446664, 12686613, 27428774].
VPS51 is in a complex with VPS52 (IntAct) [PMID 14681455]; VPS53 (IntAct) [PMID 14681455]; VPS54 (IntAct) [PMID 14681455].